Organism: Homo sapiens
Source: miEAA, GO Annotations indirect mature

microRNAs (87):
- hsa-miR-559
- hsa-miR-4325
- hsa-miR-152-3p
- hsa-miR-17-5p
- hsa-miR-363-3p
- hsa-miR-148a-3p
- hsa-miR-656-3p
- hsa-miR-6779-3p
- hsa-miR-590-5p
- hsa-miR-939-3p
- hsa-miR-218-5p
- hsa-miR-4257
- hsa-miR-25-3p
- hsa-miR-3613-3p
- hsa-miR-548ar-5p
- hsa-miR-4501
- hsa-miR-548l
- hsa-miR-3133
- hsa-miR-142-3p
- hsa-miR-376a-5p
- hsa-miR-652-5p
- hsa-miR-92a-3p
- hsa-miR-548ak
- hsa-miR-4263
- hsa-miR-548i
- hsa-miR-145-5p
- hsa-miR-21-5p
- hsa-miR-518c-5p
- hsa-miR-548am-5p
- hsa-miR-196a-5p
- hsa-miR-215-5p
- hsa-miR-548as-5p
- hsa-miR-548ay-5p
- hsa-miR-548d-5p
- hsa-miR-186-5p
- hsa-miR-6515-3p
- hsa-miR-548c-5p
- hsa-miR-548a-5p
- hsa-miR-376b-3p
- hsa-miR-548o-5p
- hsa-miR-548au-5p
- hsa-miR-32-5p
- hsa-miR-335-5p
- hsa-miR-6507-5p
- hsa-miR-4292
- hsa-miR-20a-5p
- hsa-miR-1228-3p
- hsa-miR-4267
- hsa-miR-7703
- hsa-miR-378g
- hsa-miR-5094
- hsa-miR-548ab
- hsa-miR-548b-5p
- hsa-miR-487a-3p
- hsa-miR-302f
- hsa-miR-154-3p
- hsa-miR-548n
- hsa-miR-367-3p
- hsa-miR-6847-5p
- hsa-miR-548y
- hsa-miR-27a-5p
- hsa-miR-548ae-5p
- hsa-miR-377-3p
- hsa-miR-4650-5p
- hsa-miR-376a-3p
- hsa-miR-548c-3p
- hsa-miR-92b-3p
- hsa-miR-1233-3p
- hsa-miR-148b-3p
- hsa-miR-19b-1-5p
- hsa-miR-4668-5p
- hsa-miR-548h-5p
- hsa-miR-1972
- hsa-miR-576-5p
- hsa-miR-516b-5p
- hsa-miR-1279
- hsa-miR-192-5p
- hsa-miR-93-5p
- hsa-miR-548ap-5p
- hsa-miR-4539
- hsa-miR-548ad-5p
- hsa-miR-548j-5p
- hsa-miR-548bb-5p
- hsa-miR-548w
- hsa-miR-505-5p
- hsa-miR-6791-5p
- hsa-miR-548aq-5p

microRNA set: regulation of transforming growth factor beta activation (GO:1901388)
